Organism: Homo sapiens
Source: Enrichr library Rare Diseases AutoRIF ARCHS4 Predictions
Set type: genes associated with a disease
Resource: https://amp.pharm.mssm.edu/geneshot/

Genes (200):
TNPO2, B4GALT2, TCF3, MPRIP, KDM5C, LARP1, UBR4, PTMS, PTPRS, CARM1, DAG1, NFE2L1, PACSIN3, TICRR, MYBBP1A, PRRC2B, FOXM1, VARS1, POLR1A, SCRIB, NCOR2, CHD4, NXN, USP13, ZNF219,
EP400, PRPF8, SIX1, RYR1, TPM2, NT5DC2, CNOT12, ILF3, TBC1D16, METRN, PIP5K1A, TTLL12, PHKA1, IPO5, RLBP1, PROB1, UBA1, LONP1, NACC1, ATAD3A, RAI1, ICMT, MAP4, HCFC1, GPC1,
WIZ, CECR2, TJP1, GTF3C1, SMO, SCAF1, STRIP2, MTA1, DENND2B, CDC42BPB, ARHGAP35, INPPL1, RCOR2, LMNB2, AMOTL1, TRIO, SMARCA4, ZNF629, MYL1, MEGF8, GYS1, MLLT1, DOT1L, RPTOR, MFN2,
FSCN1, TEAD4, HUWE1, CKAP5, MICAL3, DDX11, NAV2, IQGAP3, FBXL19, EIF4G1, AHCY, SELENON, KIF7, FGFRL1, NCAPD2, URB1, HERC2, PARP1, DYNC1H1, TNNT1, EVC, ATN1, MDC1, PABPC4, NOC2L,
ZBTB12, PTBP1, AHDC1, MYBPC1, YBX1, CDH24, ZNF664, SEMA6C, ZNF768, PDLIM3, MTCL2, CTB-50L17.10, TNNC2, DVL1, MAST2, RASSF8, KIFC1, SLC4A2, SSRP1, AGO2, SRCAP, ANKRD52, HNRNPL, NES, KHSRP,
CHERP, ATP2A2, BCORL1, GOLGA2P7, MTOR, EFS, ACACA, PLEKHA4, UBQLN4, TNNI2, KLHL41, GCN1, CACNG1, TRRAP, PLXNA1, PRRC2A, SPINDOC, PTOV1, HNRNPUL1, CDK16, MYOG, TNNT3, EEF2, MBD3, SGCA,
NUP205, SMG5, HDGF, IPO7, ESPL1, AFDN, U2AF2, SCN4A, ZMYND19, PFKM, TEAD1, NSD2, KPNB1, RAB11FIP3, SAMD4B, AP3D1, CIT, PARD3, DROSHA, PRR12, CDK2, CLPTM1L, SETD1A, FXR1, GATAD2A,
SMC1A, LGR4, ABL1, BAG6, CSNK1E, INTS1, KDELR1, EIF3B, STAC3, PKDCC, SMARCD1, PRKDC, INCENP, TOMM70, DVL3, MKI67, UBE2S, TMEM201, SYPL2, ZC3H7B, OBSCN, CD276, TONSL, TRIM28, POLE

Gene set: Microphthalmia syndromic 4
